Transcription factor: SMAD3 (SMAD family member 3)
Species: Homo sapiens
Database: ChEA3 tissue library, pancreas
Content: genes co-expressed with the factor in samples of this tissue

Co-expressed genes (300):
RHPN2, DNMBP, GALNT2, ABCC1, TSPAN15, PXN, ACTN4, OOEP, FHL2, SEMA4B, WWTR1, EHD4, PTPN14, GALNT7, IL31RA, ZBTB45P1, SLC16A3, ARSJ, SLC35F2, SPATS2L, ASAP2, SUPT5H, SEPTIN9, FOXC2, SAMD4B,
ZDHHC7, AKT2, HOXC11, DDX43, AFAP1L2, HAS3, UBASH3B, CAV2, EPHA2, TMEM278, CYFIP1, AFAP1, INHBB, BAIAP2L1, TRIM6, PDGFB, PHLDA1, DPY19L1, HMX3, FAM43A, ABTB2, ASXL1, ARHGAP11A, WBP1L, HOXC13,
U2AF2, NETO2, SEC14L1, UBE2Z, BCL9L, HOXC10, CTTN, RPS6P8, MED29, PSMC4, PAF1, TRIM28, IL18, MYADM, RP11-125H8.1, H3P4, HMX2, SHB, TBX18, MALL, NXN, MYOF, MAP3K10, ITPRIP, CYB5R2,
TIMM50, PLAU, KIF23, PRC1, ZNHIT6, TPSP2, CANT1, FANCI, TPX2, ITGB5, NOTCH2, HTR1B, EEPD1, ATP8B3, RP11-126O22.9, G6PD, FBL, KCTD5, FOXO1B, OTUB2, CEP55, HHIPL2, RP11-126O22.2, PLEKHG2, ELF4,
GPR39, DDIAS, TSC22D2, HPCAL1, FZD9, TM9SF4, EIF3B, RUMY2, RP11-126O22.1, RACGAP1, IFFO2, CCNP, GAS2L3, BARX1, ESX1, CARD18, VPS37B, NFKBIB, RP11-126O22.11, PRAME, CGAS, MYO1E, TMEM156, MFGE8, PPP4R1L,
FBXO27, BMAL2, SBK3, MERTK, JPT2, HNRNPL, SQOR, RP11-501C14.7, RIPK4, SLFN13, KIF4A, KHSRPP1, SPRED1, EIF4G1, TM4SF1, NCEH1, RP11-40F6.1, BUB1B, ZBTB45P2, FSCN1, CEND1, TGFB2, KCNQ5, AKAP12, C11orf68,
CBX3, CDCA5, MRGBP, ANLN, ANKRD63, HCG4P7, AC005077.14, DYRK1B, RP11-435F17.3, AVPR2, ACP7, RP11-126O22.8, NEMP1, RP11-146E13.5, ITGA6, MID1, CRIP1, HOXC6, SPRED2, SATB2, DNAJC11, AXL, DRAP1, ANXA2, ADORA2B,
RUMY1, KIF11, KLHL5, ELOVL2, PHLDA2, ARHGAP29, LPCAT2, MELK, CAPN2, NCAPG2, INPP5A, PRR35, CTB-14A14.2, PAX9, HOXC12, STAC, RP11-126O22.7, CCN1, YAP1, TBX1, AC013461.1, EGFR, RPS16, ERLIN1, RP11-561N12.5,
MICB, NEK6, OLFM5P, RP11-71B7.1, FOXD1, CHST3, FIGNL1, B3GNT7, PFKP, CTBP2, PITX3, TRIM25, ATG16L1, PIAS3, ZNF878, RP11-126O22.5, SH3BP4, PPRC1, PPARG, CCNJL, CD109, RUMY4, PABIR2, MYEOV, RRM2,
RP11-126O22.10, RHOF, ZNF780B, UBE2S, SEPTIN10, CIP2A, RP11-126O22.6, RP11-250H24.2, C1QTNF12, CBL, KRT19, DLL3, RP1-302G2.5, TIMELESS, BFAR, OR2AG2, EPS8, KDM2A, SLC4A2, CLMN, WNT7B, AHNAK, PAX2, NT5C2, HJURP,
DEPDC1, EML4, DNASE1L1, P3H2, RP11-110I1.5, RP11-55J15.2, ARL6IP1, CTPS1, KREMEN2, HOXB6, E2F1, MYBL1, SPAG5, EMD, ERGIC1, RP11-64D22.5, CNTROB, HPS3, TWNK, KNL1, BUB1, NTSR1, SLC38A1, STYK1, POFUT1,
RPL29P23, STIL, EID2, EPHB2, KMT5A, KPNB1, TSPAN5, GNA12, PHF13, KCTD1, ARHGAP32, ZNF787, CIMAP1D, FRMD5, TPBG, IQSEC2, TMEM123, KCNJ5-AS1, GINS1, SLC16A13, AC114776.1, FHOD3, DNAAF5, HTR7, CENPI
